Phenotype: nutrient utilization: decreased (N-acetylglucosamine)
Species: Candida albicans SC5314
Database: Candida Genome Database phenotype annotations
Parent terms: is a nutrient utilization: decreased

Genes whose perturbation gives this phenotype (2):
- NGS1 (Ngs1p): null, homozygous diploid, classical genetics PMID:27694804
- REP1 (Rep1p): null, homozygous diploid, classical genetics PMID:27694804
